phosphatase activity
Mus musculus, Gene Ontology annotations

Catalysis of the hydrolysis of a phosphoric monoester, releasing a phosphate.

Identifier: GO:0016791
Synonyms: phosphoric monoester hydrolase activity
Parent terms: is a phosphoric ester hydrolase activity
Child terms with annotated genes: sn-glycerol 1-phosphatase activity (1); acid phosphatase activity (7); alkaline phosphatase activity (4); polynucleotide 5'-phosphatase activity (3); phosphoprotein phosphatase activity (161); nucleotidase activity (14); phosphatidylglycerophosphatase activity (1); phosphoglycolate phosphatase activity (2); NADP phosphatase activity (1); carbohydrate phosphatase activity (13); pyridoxal phosphatase activity (3); 10-hydroxy-9-(phosphonooxy)octadecanoate phosphatase activity (1); bisphosphoglycerate 3-phosphatase activity (1); L-phosphoserine phosphatase activity (1); thiamine phosphate phosphatase activity (1); lipid phosphatase activity (18); sn-glycerol 3-phosphatase activity (1); acireductone synthase activity (1); polynucleotide 3'-phosphatase activity (2); glycerol-2-phosphatase activity (2); N-acylneuraminate-9-phosphatase activity (1); lysophosphatidic acid phosphatase activity (8); phosphocholine phosphatase activity (2); phosphoethanolamine phosphatase activity (2); inositol phosphate phosphatase activity (20); phosphatidylinositol phosphate phosphatase activity (29); dihydrosphingosine-1-phosphate phosphatase activity (2); 3',5'-nucleotide bisphosphate phosphatase activity (1); NADPH phosphatase activity (1); fructose-1-phosphatase activity (2); RNA 2',3'-cyclic phosphatase activity (2); RNA 2'-phosphatase activity (1); pseudouridine 5'-phosphatase activity (1)
Aspect: molecular function
Evidence codes: IBA biological aspect of ancestor; IDA direct assay; IEA electronic annotation; IMP mutant phenotype; ISO sequence orthology; ISS sequence or structural similarity

Genes annotated directly (26):
- Acp1 (acid phosphatase 1, soluble): enables, IDA PMID:9824304
- Alpi (alkaline phosphatase, intestinal): enables, IEA; ISO PMID:16742561
- Atp1a1 (ATPase, Na+/K+ transporting, alpha 1 polypeptide): enables, IMP (occurs in heart) PMID:10360172
- Ca3 (carbonic anhydrase 3): enables, ISO; IEA
- Dcph1 (damage control phosphatase 1): enables, IBA; IEA; ISO
- Dusp16 (dual specificity phosphatase 16): enables, ISO; ISO PMID:11489891
- Dusp18 (dual specificity phosphatase 18): enables, ISS; IEA; ISO; ISS PMID:18385140
- Dusp21 (dual specificity phosphatase 21): enables, ISS PMID:18385140
- Dusp3 (dual specificity phosphatase 3 (vaccinia virus phosphatase VH1-related)): enables, ISO
- Dusp8 (dual specificity phosphatase 8): enables, IDA PMID:7561881
- Enpp1 (ectonucleotide pyrophosphatase/phosphodiesterase 1): enables, IDA PMID:12533192; IDA PMID:12817751; IDA PMID:15096095; IMP PMID:23798568; 2 more
- Ephx2 (epoxide hydrolase 2, cytoplasmic): enables, ISO; IEA
- Epm2a (epilepsy, progressive myoclonic epilepsy, type 2 gene alpha): enables, IDA PMID:24430976; ISO
- Nt5c (5',3'-nucleotidase, cytosolic): enables, IDA PMID:1914521
- Pank4 (pantothenate kinase 4): enables, IBA; ISO; ISO (part of coenzyme A catabolic process; has input D-pantetheine 4'-phosphate(2-); has output pantetheine) PMID:35896750; ISO (part of coenzyme A catabolic process; occurs in cytosol; has input pantetheine 4'-phosphate(2-); has output pantetheine) PMID:35896750
- Ppp1ca (protein phosphatase 1 catalytic subunit alpha): enables, IDA PMID:21930935; IEA; ISO
- Ppp1cb (protein phosphatase 1 catalytic subunit beta): enables, IDA PMID:21930935
- Ppp1cc (protein phosphatase 1 catalytic subunit gamma): enables, IDA PMID:21930935; IDA (part of protein dephosphorylation) PMID:25605614
- Ppp4c (protein phosphatase 4, catalytic subunit): enables, ISO
- Ptpn1 (protein tyrosine phosphatase, non-receptor type 1): enables, ISO; IEA
- Ptpn22 (protein tyrosine phosphatase, non-receptor type 22 (lymphoid)): enables, ISO
- Ptprj (protein tyrosine phosphatase receptor type J): enables, ISS; ISO
- Ptprz1 (protein tyrosine phosphatase receptor type Z, polypeptide 1): enables, ISS; ISO
- Pxylp1 (2-phosphoxylose phosphatase 1): enables, ISS; IBA; IEA; ISO
- Sacm1l (SAC1 suppressor of actin mutations 1-like (yeast)): enables, IEA; ISS; ISO
- Thnsl2 (threonine synthase-like 2 (bacterial)): enables, IDA PMID:17034760

Genes annotated directly: enables, IEA; ISO (9):
- Dusp10 (dual specificity phosphatase 10)
- Dusp12 (dual specificity phosphatase 12)
- Dusp13b (dual specificity phosphatase 13B)
- Dusp15 (dual specificity phosphatase-like 15)
- Dusp5 (dual specificity phosphatase 5)
- Mdp1 (magnesium-dependent phosphatase 1)
- Ppp5c (protein phosphatase 5, catalytic subunit)
- Prune1 (prune exopolyphosphatase)
- Ptprm (protein tyrosine phosphatase receptor type M)

Genes annotated directly: enables, IEA (37):
- Ctdspl (CTD small phosphatase like)
- Akp3 (alkaline phosphatase 3, intestine, not Mn requiring)
- Inpp5j (inositol polyphosphate 5-phosphatase J)
- Inpp5k (inositol polyphosphate 5-phosphatase K)
- Dusp29 (dual specificity phosphatase 29)
- Dusp13a (dual specificity phosphatase 13a)
- Ssh2 (slingshot protein phosphatase 2)
- Ctdspl2 (CTD small phosphatase like 2)
- Dusp26 (dual specificity phosphatase 26)
- Tpte (transmembrane phosphatase with tensin homology)
- Ctdsp1 (CTD small phosphatase 1)
- Inpp5b (inositol polyphosphate-5-phosphatase B)
- Inpp5a (inositol polyphosphate-5-phosphatase A)
- Inpp5e (inositol polyphosphate-5-phosphatase E)
- Acp4 (acid phosphatase 4)
- Inpp5f (inositol polyphosphate-5-phosphatase F)
- Synj2 (synaptojanin 2)
- Inpp4a (inositol polyphosphate-4-phosphatase, type I)
- Ssh1 (slingshot protein phosphatase 1)
- Pgp (phosphoglycolate phosphatase)
- Pten (phosphatase and tensin homolog)
- Minpp1 (multiple inositol polyphosphate histidine phosphatase 1)
- Ctdnep1 (CTD nuclear envelope phosphatase 1)
- Fbp1 (fructose bisphosphatase 1)
- Fbp2 (fructose bisphosphatase 2)
- Phospho1 (phosphatase, orphan 1)
- Ssh3 (slingshot protein phosphatase 3)
- Synj1 (synaptojanin 1)
- Alpl (alkaline phosphatase, liver/bone/kidney)
- Fig4 (FIG4 phosphoinositide 5-phosphatase)
- Inpp5d (inositol polyphosphate-5-phosphatase D)
- Ocrl (OCRL, inositol polyphosphate-5-phosphatase)
- Acp2 (acid phosphatase 2, lysosomal)
- Pdxp (pyridoxal (pyridoxine, vitamin B6) phosphatase)
- Ctdsp2 (CTD small phosphatase 2)
- Inppl1 (inositol polyphosphate phosphatase-like 1)
- Alppl2 (alkaline phosphatase, placental-like 2)

Genes annotated directly: enables, IEA; IBA (4):
- Hdhd2 (haloacid dehalogenase-like hydrolase domain containing 2)
- Lhpp (phospholysine phosphohistidine inorganic pyrophosphate phosphatase)
- Pudp (pseudouridine 5'-phosphatase)
- Phospho2 (phosphatase, orphan 2)

Genes annotated directly: enables, ISS; IEA; ISO (5):
Dusp11, Acp3, Dusp28, Dusp23, Dusp4

Genes annotated directly: enables, IBA (4):
- Nt5dc1 (5'-nucleotidase domain containing 1)
- Nt5dc3 (5'-nucleotidase domain containing 3)
- Ptpdc1 (protein tyrosine phosphatase domain containing 1)
- Nt5dc2 (5'-nucleotidase domain containing 2)

Further genes annotated to more specific terms (175):
Acp5, Acp6, Acp7, Angel1, Angel2, Aptx, Bckdk, Bpnt1, Bpnt2, Cdc14a, Cdc14b, Cdc25a, Cdc25b, Cdc25c, Cdkn3, Cpped1, Ctdp1, Dusp1, Dusp14, Dusp19, Dusp2, Dusp22, Dusp6, Dusp7, Dusp9,
Dxo, Enoph1, Enpp3, Eya1, Eya2, Eya3, Eya4, G6pc1, G6pc2, G6pc3, Hddc2, Htt, Ilkap, Impa1, Impa2, Inpp1, Inpp4b, Lck, Lpin1, Lpin2, Lpin3, Mtm1, Mtmr1, Mtmr14, Mtmr2,
Mtmr3, Mtmr4, Mtmr6, Mtmr7, Nanp, Nit1, Noct, Nt5c1a, Nt5c1b, Nt5c2, Nt5c3, Nt5c3b, Nt5e, Nt5m, Pald1, Pdp1, Pdp2, Pfkfb1, Pfkfb2, Pfkfb3, Pfkfb4, Pgam5, Phlpp1, Phlpp2, Phpt1,
Pip4p1, Pip4p2, Plcd1, Plpp1, Plpp2, Plpp3, Plpp4, Plpp5, Plpp6, Plpp7, Plppr1, Plppr2, Plppr3, Plppr4, Plppr5, Pnkp, Pp2d1, Ppa1, Ppa2, Ppef1, Ppef2, Ppm1a, Ppm1b, Ppm1d, Ppm1e,
Ppm1f, Ppm1g, Ppm1h, Ppm1j, Ppm1k, Ppm1l, Ppm1m, Ppm1n, Ppp1r12a, Ppp1r3a, Ppp1r3b, Ppp1r3c, Ppp1r3d, Ppp1r3e, Ppp2ca, Ppp2cb, Ppp2r1a, Ppp2r2a, Ppp2r3d, Ppp3ca, Ppp3cb, Ppp3cc, Ppp3r1, Ppp6c, Pptc7,
Psph, Ptk2, Ptp4a1, Ptp4a2, Ptp4a3, Ptpa, Ptpmt1, Ptpn11, Ptpn12, Ptpn13, Ptpn14, Ptpn18, Ptpn2, Ptpn21, Ptpn23, Ptpn3, Ptpn4, Ptpn5, Ptpn6, Ptpn7, Ptpn9, Ptpra, Ptprb, Ptprc, Ptprd,
Ptpre, Ptprf, Ptprg, Ptprh, Ptprk, Ptprn2, Ptpro, Ptprq, Ptprr, Ptprs, Ptprt, Ptpru, Ripk1, Rngtt, Rpap2, Sgpp1, Sgpp2, Ssu72, Styxl2, Tab1, Tigar, Timm50, Tns2, Ubash3b, Ublcp1
